Cell type: Natural killer cell, Breast
Species: Mus musculus
Database: CellMarker 2.0
Cell Ontology: CL:0000623
Papers: Tissue-resident macrophages promote extracellular matrix homeostasis in the mammary gland stroma of nulliparous mice. eLife 2020 (PMID 32479261) | Aging-Associated Alterations in Mammary Epithelia and Stroma Revealed by Single-Cell RNA Sequencing. Cell reports 2020 (PMID 33378681)
Tissue: Breast
Condition: normal

Marker genes (4):
- Gzma (granzyme A): experiment (PMID 33378681)
- Ncr1 (natural cytotoxicity triggering receptor 1): experiment (PMID 32479261, 33378681)
- Nkg7 (natural killer cell group 7 sequence): experiment (PMID 32479261)
- Ytgae: experiment (PMID 33378681)
